Organism: Rattus norvegicus
Source: Gene Ontology annotations
Aspect: molecular function
Evidence codes: IBA biological aspect of ancestor; IPI physical interaction; ISO sequence orthology

Genes annotated directly (7):
- Clic6 (CLIC family member 6): enables, IPI with Drd2 PMID:14499480; IBA
- Dnm1 (dynamin 1): enables, IPI with Drd2 PMID:14709338
- Dnm2 (dynamin 2): enables, IPI with Drd2 PMID:14709338
- Gnai1 (G protein subunit alpha i1): enables, ISO
- Grin2b: enables, IPI with Drd2 PMID:17145509
- Ppp1r1b (protein phosphatase 1, regulatory (inhibitor) subunit 1B): enables, IPI with Drd2 PMID:19465068
- Ppp1r9b (protein phosphatase 1, regulatory subunit 9B): enables, IPI with Drd2 PMID:10391935

GO term: D2 dopamine receptor binding
Binding to a D2 dopamine receptor.
Identifier: GO:0031749
Parent terms: is a dopamine receptor binding
